# ZBTB38 (zinc finger and BTB domain containing 38)

Organism: Homo sapiens
Source: ChEA3 tissue library, adipose
Content: genes co-expressed with the factor in samples of this tissue

Co-expressed genes (300):
ZZZ3, TRPM7, EPG5, DNAJC13, FNDC3A, ZDBF2, AFF4, PPP2R3A, FNDC3B, DOCK7, TCP11L1, SLC35F5, PRKD3, RLIM, TOGARAM1, TEX10, EIF2AK4, CAMSAP2, HEATR1, CHM, SEC24A, OSBPL8, RASSF8, BBX, PCNX4,
HDLBP, SOCS5, DSE, LRCH2, N4BP2, MSH6, RAB3GAP2, SEC31A, GTF3C4, STAG1, UTP25, ANKIB1, ANKRD28, SETX, CHML, ZBTB24, OTULIN, ZNF81, MAN2A1, ZC3H12C, REV3L, SOCS6, BNC2, EXOC8, TASOR2,
RBM12, HYCC1, SGTB, TAF2, ZNF623, TNKS, NF1, VIRMA, KIDINS220, ZBTB41, WASHC4, ATP11C, MYOF, TMOD3, LMAN1, DPY19L3, TMEM65, TNFRSF19, TP53BP1, ICE1, TUT7, ZC3HAV1L, BACH1, BLTP3B, SLC26A2,
SPTY2D1, FRMD6, PLEKHA8, KDM5A, DYNC2H1, CD109, CLTC, TCF12, PUS7L, MTAP, SMCR8, RAB8B, ERCC6L2, PDS5A, SRFBP1, ZNF516, FKTN, USP45, LIN54, KDM5B, OSBPL3, CDK14, DST, CAND1, RIF1,
ZNF484, MCFD2, SPG11, BEND6, ADAM10, ANKRD50, IFT80, SLC4A7, ARHGAP5, SKIC3, DIS3, ZBED6, ATM, NPAT, LTN1, PDE7B, ZNF451, ZNF644, MIB1, MINDY2, JMY, ZMYM4, SMAD5, ALS2, EFR3A,
GMPS, UTP20, AP4E1, XIAP, EDEM1, USP46, NEK1, ZNF486, POLR3A, RB1CC1, PDGFRA, GNB4, SOCS4, SMARCAD1, PIBF1, MAP4K4, KLF12, ATP8B1, POGK, PRRC1, ATP13A3, NUFIP2, CDC27, KLHL9, PPFIBP1,
SEC23IP, BTBD7, CLOCK, QSER1, FBXO30, ZNF699, ARFGEF1, ZBTB11, TPP2, USP53, TRIP11, PDP1, RANBP2, ATP8B2, DNAJC16, TRIP12, ATG2B, PHF20, ZNF286A, UBR5, GPR161, ZBTB21, ZNF148, YEATS2, ZNF354C,
CPLANE1, SAMD9, DOCK10, PRDM5, KLHL28, CDK17, GPSM2, SLC9A7, AHNAK2, MYO1B, CHIC1, APPL1, PRKCA, NCOA3, PANX1, PPIP5K2, ATXN1, PTPN14, UGGT2, FAM114A1, PIGCP1, ZSCAN23, MED17, PARP4, POFUT4,
MED1, ARL5B, DHX8, SLC30A4, STAM2, TRIO, DIP2B, PYGO1, KIAA0753, BDP1, EDEM3, COPA, MED13, ADAM17, USP9X, AQR, CLDN11, TBC1D19, EVC, TMEM67, IPO7, SLC38A2, TENT5A, MTR, UBE3A,
WDFY1, GCC2, SCRN1, MYO1E, KIAA1586, VGLL3, ITCH, AKAP11, SPICE1, HAUS6, SPAST, XRN1, G3BP1, TMTC3, ZNF417, CLCN3, USP38, PAQR3, TGS1, CEP350, BMP2K, EPRS1, TWSG1, MAP4K5, ZNF616,
TTC3, ZKSCAN5, SYNJ2, COL6A3, RGS17, TMEM181, SH3RF1, TSHZ3, LRRC58, FRS2, INSYN2B, SYT11, NOC3L, DSEL, RAB3GAP1, SBNO1, TRIM2, FBXL4, BIRC6, FNIP1, ZFYVE9, FAP, MFAP3, SH3PXD2B, RAPGEF6,
GIGYF2, ZNF280C, ZFR, SEPTIN11, MOB1B, RIMOC1, RNMT, CEP170, FAT4, PLEKHA5, APPBP2, CDK6, NCKAP1, SLK, FAM180A, PHF20L1, ARHGAP12, ZNF555, ZNF841, TBX18, ZNF800, MLH3, ERBIN, TRAF6, TMEM87B
